Organism: Homo sapiens
Source: Rat Genome Database disease ontology annotations
Evidence codes: IAGP association of genotype and phenotype

Genes annotated directly (1):
- RBBP8 (RB binding protein 8, endonuclease): IAGP from ClinVar PMID:25741868

Disease: Plummer-Vinson Syndrome
A syndrome of DYSPHAGIA with IRON-DEFICIENCY ANEMIA that is due to congenital anomalies in the ESOPHAGUS (such as cervical esophageal webs). It is known as Patterson-Kelly syndrome in the United Kingdom.
Identifier: DOID:9004304
Synonyms: Kelly's syndrome; Kellys Syndrome; Kelly Syndrome; Patterson's Syndrome; Patterson Brown Kelly Syndrome; Patterson Kelly Syndrome
Parent terms: is a syndrome; is a dyskinesia of esophagus
